Relations of Homo sapiens COPS7B in MSigDB transcription factor motif sets, through Pathway Commons

COPS7B has its expression controlled by ELK1; PAX4.